Cancer stem cell, Lymph, Hodgkin Lymphoma
Homo sapiens, CellMarker 2.0

Papers: Designing precision medicine panels for drug refractory cancers targeting cancer stemness traits. Biochimica et biophysica acta. Reviews on cancer 2020 (PMID 33188876)
Tissue: Lymph
Condition: Hodgkin Lymphoma

Marker genes (3):
- MS4A1 (membrane spanning 4-domains A1): reported as CD20; review (PMID 33188876)
- CD27 (CD27 molecule): review (PMID 33188876)
- ALDH: review (PMID 33188876)
